protein autoubiquitination (GO:0051865)
Mus musculus, miEAA, GO Annotations indirect mature

microRNAs (113):
mmu-miR-340-5p mmu-miR-669a-3-3p mmu-miR-136-5p mmu-miR-3057-3p mmu-miR-5113 mmu-miR-466q mmu-miR-466o-3p mmu-miR-1188-5p mmu-miR-3106-5p mmu-miR-467e-5p mmu-miR-466j mmu-miR-467h mmu-miR-128-3p mmu-miR-150-5p mmu-miR-421-3p mmu-miR-3082-5p mmu-miR-1195 mmu-miR-669o-3p mmu-miR-763 mmu-miR-125b-5p mmu-miR-3473d mmu-miR-9-5p mmu-miR-34b-5p mmu-miR-743b-5p mmu-miR-297a-5p
mmu-miR-34a-5p mmu-miR-122-5p mmu-let-7a-5p mmu-miR-1199-5p mmu-miR-19a-3p mmu-miR-139-5p mmu-miR-696 mmu-miR-301b-3p mmu-miR-3064-5p mmu-miR-5133 mmu-miR-466c-3p mmu-miR-466p-3p mmu-miR-146a-5p mmu-miR-351-5p mmu-let-7b-5p mmu-miR-224-5p mmu-miR-759 mmu-miR-362-3p mmu-miR-129-5p mmu-miR-129-2-3p mmu-miR-670-5p mmu-miR-30c-5p mmu-miR-466n-5p mmu-miR-546 mmu-miR-493-3p
mmu-miR-188-3p mmu-miR-871-5p mmu-miR-3097-5p mmu-miR-125a-5p mmu-miR-466l-5p mmu-miR-3089-5p mmu-miR-541-5p mmu-miR-466m-3p mmu-miR-30a-5p mmu-miR-3475-3p mmu-miR-669n mmu-miR-146a-3p mmu-miR-3102-3p mmu-miR-669m-5p mmu-miR-425-5p mmu-miR-466h-3p mmu-miR-5114 mmu-miR-669a-3p mmu-miR-466h-5p mmu-miR-199a-5p mmu-miR-30e-5p mmu-miR-369-3p mmu-miR-466d-5p mmu-miR-17-5p mmu-miR-3087-3p
mmu-miR-1958 mmu-miR-466f-3p mmu-miR-466b-3p mmu-miR-24-3p mmu-miR-335-3p mmu-miR-15a-5p mmu-miR-5101 mmu-miR-124-3p mmu-miR-26a-5p mmu-miR-329-3p mmu-miR-5135 mmu-miR-703 mmu-miR-362-5p mmu-miR-144-3p mmu-miR-1264-3p mmu-miR-568 mmu-miR-377-3p mmu-miR-143-3p mmu-let-7e-5p mmu-miR-466k mmu-miR-344b-3p mmu-miR-674-5p mmu-miR-19b-3p mmu-miR-129-1-3p mmu-miR-3077-3p
mmu-miR-7b-5p mmu-miR-3471 mmu-miR-223-3p mmu-miR-1194 mmu-miR-374b-5p mmu-miR-466m-5p mmu-miR-466l-3p mmu-miR-3470b mmu-miR-466i-5p mmu-miR-467b-5p mmu-miR-25-3p mmu-miR-466i-3p mmu-miR-3085-3p
